GO term: Toll signaling pathway
Species: Gallus gallus
Database: Gene Ontology annotations
Description: The series of molecular signals initiated by an extracellular ligand binding to the receptor Toll on the surface of a target cell, and ending with the regulation of a downstream cellular process, e.g. transcription.
Identifier: GO:0008063
Synonyms: Tl signaling pathway; Tl signalling pathway; Toll signalling pathway
Parent terms: is a cell surface receptor signaling pathway
Aspect: biological process
Evidence codes: IBA biological aspect of ancestor; IEA electronic annotation

Genes annotated directly (3):
- MYD88 (MYD88 innate immune signal transduction adaptor): involved in, IBA
- TRAF3 (TNF receptor associated factor 3): involved in, IEA
- IRAK2 (interleukin 1 receptor associated kinase 2): involved in, IBA
